Gene set: ADORA2A-AS1
Species: Homo sapiens
Database: Enrichr library lncHUB lncRNA Co-Expression
Set type: genes whose expression correlates most with the named gene across public RNA-seq samples
Resource: https://amp.pharm.mssm.edu/lnchub/

Genes (100):
- ASGR1 (asialoglycoprotein receptor 1)
- MASP2 (MBL associated serine protease 2)
- SERPINF2 (serpin family F member 2)
- NR1I3 (nuclear receptor subfamily 1 group I member 3)
- SLC22A9 (solute carrier family 22 member 9)
- MAT1A (methionine adenosyltransferase 1A)
- RIDA (reactive intermediate imine deaminase A)
- SARDH (sarcosine dehydrogenase)
- APOC1 (apolipoprotein C1)
- CYP2D6 (cytochrome P450 family 2 subfamily D member 6 (gene/pseudogene))
- APOB (apolipoprotein B)
- CPN2 (carboxypeptidase N subunit 2)
- PIPOX (pipecolic acid and sarcosine oxidase)
- AGXT (alanine--glyoxylate aminotransferase)
- SLC27A5 (solute carrier family 27 member 5)
- ITIH4 (inter-alpha-trypsin inhibitor heavy chain 4)
- CYP4A22 (cytochrome P450 family 4 subfamily A member 22)
- CPB2 (carboxypeptidase B2)
- HCN3 (hyperpolarization activated cyclic nucleotide gated potassium channel 3)
- PECR (peroxisomal trans-2-enoyl-CoA reductase)
- C8B (complement C8 beta chain)
- DAO (D-amino acid oxidase)
- HAAO (3-hydroxyanthranilate 3,4-dioxygenase)
- ITIH1 (inter-alpha-trypsin inhibitor heavy chain 1)
- MTHFS (methenyltetrahydrofolate synthetase)
- PAQR9 (progestin and adipoQ receptor family member 9)
- HJV (hemojuvelin BMP co-receptor)
- SLCO1B1 (solute carrier organic anion transporter family member 1B1)
- APOC4-APOC2 (APOC4-APOC2 readthrough (NMD candidate))
- KHK (ketohexokinase)
- C4BPB (complement component 4 binding protein beta)
- DPYS (dihydropyrimidinase)
- ABCC6 (ATP binding cassette subfamily C member 6)
- SLC2A2 (solute carrier family 2 member 2)
- GCKR (glucokinase regulator)
- ANGPTL3 (angiopoietin like 3)
- AMBP (alpha-1-microglobulin/bikunin precursor)
- SERPIND1 (serpin family D member 1)
- MLXIPL (MLX interacting protein like)
- HAO1 (hydroxyacid oxidase 1)
- PLA2G12B (phospholipase A2 group XIIB)
- APOC3 (apolipoprotein C3)
- SLC38A3 (solute carrier family 38 member 3)
- C8G (complement C8 gamma chain)
- PXMP2 (peroxisomal membrane protein 2)
- HPX (hemopexin)
- GOLT1A (golgi transport 1A)
- APOH (apolipoprotein H)
- APOA1 (apolipoprotein A1)
- F11 (coagulation factor XI)
- AADAC (arylacetamide deacetylase)
- KNG1 (kininogen 1)
- SERPINA10 (serpin family A member 10)
- ASGR2 (asialoglycoprotein receptor 2)
- GAMT (guanidinoacetate N-methyltransferase)
- F13B (coagulation factor XIII B chain)
- A1BG (alpha-1-B glycoprotein)
- CCL16 (C-C motif chemokine ligand 16)
- SERPINA4 (serpin family A member 4)
- APOC4 (apolipoprotein C4)
- ALB (albumin)
- CFHR1 (complement factor H related 1)
- ADH6 (alcohol dehydrogenase 6 (class V))
- ANG (angiogenin)
- KLKB1 (kallikrein B1)
- IL27 (interleukin 27)
- AGMO (alkylglycerol monooxygenase)
- SLC22A25 (solute carrier family 22 member 25)
- PLG (plasminogen)
- LEAP2 (liver enriched antimicrobial peptide 2)
- TFR2 (transferrin receptor 2)
- CHST13 (carbohydrate sulfotransferase 13)
- MST1 (macrophage stimulating 1)
- ADH1A (alcohol dehydrogenase 1A (class I), alpha polypeptide)
- PROC (protein C, inactivator of coagulation factors Va and VIIIa)
- CFHR2 (complement factor H related 2)
- PON1 (paraoxonase 1)
- F12 (coagulation factor XII)
- F2 (coagulation factor II, thrombin)
- ABCG5 (ATP binding cassette subfamily G member 5)
- APOC2 (apolipoprotein C2)
- SLC22A7 (solute carrier family 22 member 7)
- ABCG8 (ATP binding cassette subfamily G member 8)
- FTCD (formimidoyltransferase cyclodeaminase)
- SMLR1 (small leucine rich protein 1)
- F7 (coagulation factor VII)
- SLC30A10 (solute carrier family 30 member 10)
- FUOM (fucose mutarotase)
- ST20-MTHFS (ST20-MTHFS readthrough)
- VTN (vitronectin)
- A1CF (APOBEC1 complementation factor)
- PKLR (pyruvate kinase L/R)
- UPB1 (beta-ureidopropionase 1)
- APOM (apolipoprotein M)
- GLYCTK (glycerate kinase)
- SERPINC1 (serpin family C member 1)
- RBP4 (retinol binding protein 4)
- TMPRSS6 (transmembrane serine protease 6)
- ITIH3 (inter-alpha-trypsin inhibitor heavy chain 3)
- ACSM5 (acyl-CoA synthetase medium chain family member 5)
